Set: SMAD
Species: Homo sapiens
Database: Harmonizome dataset MotifMap Predicted Transcription Factor Targets
Set type: transcription factor
Association: target gene-transcription factor associations predicted using known transcription factor binding site motifs
Measurement: association by computational motif search

Genes (35):
ABCC5, ACVR1B, ATP8B2, CHRNB4, CRYBG3, DENND1B, E2F3, EDA, FZD8, GAD1, GJA8, GLCCI1, GRIA3, JARID2, KIAA1614, LOC643711, LOC646903, LRMDA, MIR9-2, MIR938, MKNK1, NFE2L1, NRXN3, NSF, PCDHGC4,
PITPNA, QTMAN, RHBDD3, SASH3, SLC37A3, TRIM47, VEGFA, WBP1L, ZBTB18, ZEB2
